peptide modification
Bos taurus, Gene Ontology annotations

The covalent alteration of one or more amino acid residues within a peptide, resulting in a change in the properties of that peptide.

Identifier: GO:0031179
Parent terms: is a peptide metabolic process
Child terms with annotated genes: peptide amidation (1)
Aspect: biological process
Evidence codes: IBA biological aspect of ancestor; IEA electronic annotation

Genes annotated directly (4):
- LANCL2 (LanC like glutathione S-transferase 2): involved in, IEA
- LANCL3 (LanC like family member 3): involved in, IEA
- GGT1 (gamma-glutamyltransferase 1): involved in, IBA
- LANCL1 (LanC like glutathione S-transferase 1): involved in, IEA

Further genes annotated to more specific terms (1):
- PAM (peptidylglycine alpha-amidating monooxygenase)
